Disease: Supravalvular aortic stenosis
Species: Homo sapiens
Database: DisGeNET, all sources
UMLS: C0003499
Class: Disease or Syndrome

Score 0.3 or more (1):
- ELN (elastin)

Score 0.1 to 0.3 (18):
CASQ2, GTF2IRD1, APOB, GTF2I, LDLR, LIMK1, PTPN11, RFC2, CLIP2, BAZ1B, FBLN5, LDLRAP1, TBL2, MLXIPL, ABCG5, ABCG8, PCSK9, ELN-AS1

Score below 0.1, mostly text-mined (4):
FBN1, CALCA, ITGB3, PDLIM1
